microRNA set: Zfp963
Species: Mus musculus
Database: miEAA, miRTarBase mature

microRNAs (18):
- mmu-miR-467g
- mmu-miR-467f
- mmu-miR-466e-3p
- mmu-miR-669f-3p
- mmu-miR-297b-3p
- mmu-miR-329-3p
- mmu-miR-1b-5p
- mmu-miR-466c-3p
- mmu-miR-466m-3p
- mmu-miR-466d-3p
- mmu-miR-466o-3p
- mmu-miR-466p-3p
- mmu-miR-3082-5p
- mmu-miR-466f-3p
- mmu-miR-362-3p
- mmu-miR-466i-3p
- mmu-miR-466a-3p
- mmu-miR-466b-3p
